GO term: cytoskeletal protein binding
Species: Dictyostelium discoideum
Database: Gene Ontology annotations
Description: Binding to a protein component of a cytoskeleton (actin, microtubule, or intermediate filament cytoskeleton).
Identifier: GO:0008092
Parent terms: is a protein binding
Child terms with annotated genes: actin binding (159); tubulin binding (53); myosin binding (52); filamin binding (6); troponin I binding (1); dynactin binding (1)
Aspect: molecular function
Evidence codes: IEA electronic annotation

Genes annotated directly: enables, IEA (5):
- DDB_G0288895 (hypothetical protein)
- abpE-1 (actin binding protein E)
- DDB_G0274695 (Cdc15/Fes/CIP4 domain-containing protein)
- DDB_G0284997 (BAR domain-containing protein)
- abpE-2 (actin binding protein E)

Further genes annotated to more specific terms (251):
abnA, abnB, abnC, abpA, abpB, abpC, abpD, acpA, acpB, act1, act10, act11, act12, act13, act14, act15, act16, act17, act18, act19, act2, act20, act21, act22, act23,
act24, act25, act26, act27, act28, act29, act3, act4, act5, act6, act7, act8, act9, ahhA, arcA, arcB, arcC, arcD, arcE, arpB, arpC, bloc1s2, calA, cap, carmil,
cbpA, cbpB, cbpC, cmr, coaA, cofA, cofB, cofC-1, cofC-2, cofD-1, cofD-2, cofE, cofF, comA, corA, corB, cpnA, ctxA, ctxB, DAip1, DDB_G0267974, DDB_G0268406, DDB_G0269648, DDB_G0269708, DDB_G0269824,
DDB_G0270132, DDB_G0270134, DDB_G0271676, DDB_G0271812, DDB_G0272811, DDB_G0272855, DDB_G0274253, DDB_G0274997, DDB_G0275519, DDB_G0275731, DDB_G0275861, DDB_G0276005, DDB_G0276555, DDB_G0276805, DDB_G0277613, DDB_G0277615, DDB_G0277799, DDB_G0278017, DDB_G0278025, DDB_G0278793, DDB_G0279449, DDB_G0279745, DDB_G0280249, DDB_G0280415, DDB_G0281049,
DDB_G0281499, DDB_G0281723, DDB_G0282257, DDB_G0282259, DDB_G0282859, DDB_G0283161, DDB_G0283441, DDB_G0283827, DDB_G0283837, DDB_G0284219, DDB_G0284957, DDB_G0286713, DDB_G0287165, DDB_G0288031, DDB_G0289033, DDB_G0289563, DDB_G0289701, DDB_G0289909, DDB_G0290575, DDB_G0290593, DDB_G0292450, DDB_G0292664, DDB_G0292878, DDB_G0293302, DDB_G0293308,
DDB_G0293708, DDB_G0295683, dhcA, dicA, dlpA, dlpB, dlpC, dymA, dymB, eb1, efa1B, efaAI, efaAII, elmoA, enlA, erkB, fimA, fimD, fip-1, fip-2, forA, forB, forC, forD, forE,
forF, forG, forH, frpA, fttB, gapA, gefL, gefQ, gefV, gmfA, gnrA, gnrB, gnrC, gxcB, gxcD, gxcZ, hatA, hatB, hatC, hipA, hook, hspB, kif1, kif10, kif11,
kif12, kif13, kif2, kif3, kif4, kif5, kif6, kif7, kif8, kif9, limC, limD, limD1, limE, lis1, mgp1, mhcA, mhkA, mhkB, mhkC, mkpA, mlcB, mlcD, mlcE, mlcR,
mtaA, myoB, myoC, myoD, myoE, myoI, myoJ, myoK, myoM, nudE, pakA, pakB, pfkA, pkbA, ponA, ponB, ponC1, ponC2, ponC3, ponC4, ponC5, ponD, ponE, proA, proB,
proC, rasD, rgaA, scrA, sevA, slob1, slob2, spc97, spc98, talB, tbcA, tbcB, tbcC, tbcD, tbcE, twfA, vasP, vilA, vilB, vilC, vilD, vinA, vps16, vps18, wasA,
wipA
